Organism: Canis lupus familiaris
Source: Gene Ontology annotations
Aspect: molecular function
Evidence codes: IBA biological aspect of ancestor; IEA electronic annotation

Genes annotated directly: enables, IEA (82):
TMEFF2, CPAMD8, LOC119878767, SPINK1, WFIKKN1, A0A8I3NEA3, CFI, WFDC8, SPARCL1, A2M, IGFBP7, SERPINB11, LOC610614, SMOC2, SLCO1C1, PAPLN, SPINK5, SMOC1, ITIH1, ITIH4, SLCO6A1, CRIM1, SERPINA1, IGFBPL1, A0A8I3NF51,
FSTL3, APP, SERPINB5, MANSC4, AGRN, LOC102154212, MARCOL, SERPINB9, ITIH3, LOC119865675, KAZALD1, P01002, HTRA1, A0A8I3NWR7, SLCO4C1, SPINT3, TFPI, ITIH2, FSTL5, APLP2, RECK, SLCO1A2, ITIH5, TMEFF1, LOC102151692,
SLCO2B1, COL6A3, SERPINI1, SPINK6, WFIKKN2, COL28A1, SLPI, SLCO1B2, LOC111092171, SERPINB7, FSTL4, HTRA3, A0A8I3NVK9, C6, HTRA4, SPOCK1, SERPINB1, SPINK8, SERPINH1, SPOCK2, SPOCK3, SPINT4, FURIN, SLCO3A1, SPINK4,
SLCO2A1, FSTL1, SPARC, FST, SERPINB13, SLCO4A1, SLCO5A1

Genes annotated directly: enables, IEA; IBA (30):
SERPINF2, SERPINF1, A0A8I3MSE1, SERPINE1, SERPINA12, SPINT2, SERPINE3, SERPINB8, AMBP, SERPINA9, SPINT1, SERPINB10, AGT, SERPINB6, SERPINA5, SERPINA6, SERPINA7, LOC111097149, SERPINB2, SERPINI2, SERPINA4, SERPINB12, TFPI2, SERPINC1, SERPIND1,
SERPINA3, SERPING1, SERPINA14, SERPINA11, WFDC2

Genes annotated directly: enables, IBA (6):
A0A8I3N4P7, A0A8I3N9D9, A0A8I3RYT8, WFDC10A, WFDC13, WFDC5

Genes annotated directly: enables, IBA; IEA (7):
- HRG (histidine rich glycoprotein)
- PCSK1N (proprotein convertase subtilisin/kexin type 1 inhibitor)
- PI3 (peptidase inhibitor 3)
- SPINK14 (serine peptidase inhibitor Kazal type 14 (putative))
- SPINK7 (serine peptidase inhibitor Kazal type 7)
- SPINK9
- WFDC3 (WAP four-disulfide core domain 3)

GO term: serine-type endopeptidase inhibitor activity
Binds to and stops, prevents or reduces the activity of a serine-type endopeptidase.
Identifier: GO:0004867
Parent terms: is a endopeptidase inhibitor activity
